PMC8046804-41467 2021 22478 MOESM11 ESM.xlsx-Amp AA-TCGA-Unnamed 16 TEAD1
Homo sapiens, Enrichr library Rummagene transcription factors

Study: PMC8046804
Set type: gene sets mined from supplementary tables of open-access papers
Resource: https://rummagene.com/

Genes (70):
- GPR183 (G protein-coupled receptor 183)
- IRS2 (insulin receptor substrate 2)
- GRTP1 (growth hormone regulated TBC protein 1)
- PROZ (protein Z, vitamin K dependent plasma glycoprotein)
- NAXD (NAD(P)HX dehydratase)
- TM9SF2 (transmembrane 9 superfamily member 2)
- EFNB2 (ephrin B2)
- CHAMP1 (chromosome alignment maintaining phosphoprotein 1)
- RAP2A (RAP2A, member of RAS oncogene family)
- ATP4B (ATPase H+/K+ transporting subunit beta)
- PCID2 (PCI domain containing 2)
- BIVM (basic, immunoglobulin-like variable motif containing)
- RAB20 (RAB20, member RAS oncogene family)
- ATP11A (ATPase phospholipid transporting 11A)
- GGACT (gamma-glutamylamine cyclotransferase)
- UPF3A (UPF3A regulator of nonsense mediated mRNA decay)
- CDC16 (cell division cycle 16)
- SOX1 (SRY-box transcription factor 1)
- METTL21C (methyltransferase 21C, AARS1 lysine)
- ABHD13 (abhydrolase domain containing 13)
- GPR18 (G protein-coupled receptor 18)
- UBAC2 (UBA domain containing 2)
- TEX29 (testis expressed 29)
- SLC9D1 (solute carrier family 9 member D1)
- ING1 (inhibitor of growth family member 1)
- FGF14 (fibroblast growth factor 14)
- ERCC5 (ERCC excision repair 5, endonuclease)
- GRK1 (G protein-coupled receptor kinase 1)
- MBNL2 (muscleblind like splicing regulator 2)
- TUBGCP3 (tubulin gamma complex component 3)
- TEX30 (testis expressed 30)
- CLYBL (citramalyl-CoA lyase)
- ITGBL1 (integrin subunit beta like 1)
- TMEM255B (transmembrane protein 255B)
- SLC15A1 (solute carrier family 15 member 1)
- MYO16 (myosin XVI)
- NALCN (sodium leak channel, non-selective)
- TNFSF13B (TNF superfamily member 13b)
- GAS6 (growth arrest specific 6)
- NALF1 (NALCN channel auxiliary factor 1)
- ZIC5 (Zic family zinc finger 5)
- ARGLU1 (arginine and glutamate rich 1)
- F10 (coagulation factor X)
- ANKRD10 (ankyrin repeat domain 10)
- CARS2 (cysteinyl-tRNA synthetase 2, mitochondrial)
- DOCK9 (dedicator of cytokinesis 9)
- SLC10A2 (solute carrier family 10 member 2)
- LRTM3 (leucine rich repeat transmembrane protein 3)
- STK24 (serine/threonine kinase 24)
- SPACA7 (sperm acrosome associated 7)
- TPP2 (tripeptidyl peptidase 2)
- ZIC2 (Zic family zinc finger 2)
- F7 (coagulation factor VII)
- TFDP1 (transcription factor Dp-1)
- TMTC4 (transmembrane O-mannosyltransferase targeting cadherins 4)
- FARP1 (FERM, ARH/RhoGEF and pleckstrin domain protein 1)
- TFDP3 (transcription factor Dp family member 3)
- LAMP1 (lysosome associated membrane protein 1)
- IPO5 (importin 5)
- COL4A2 (collagen type IV alpha 2 chain)
- PCCA (propionyl-CoA carboxylase subunit alpha)
- ARHGEF7 (Rho guanine nucleotide exchange factor 7)
- MCF2L (MCF.2 cell line derived transforming sequence like)
- LIG4 (DNA ligase 4)
- RASA3 (RAS p21 protein activator 3)
- COL4A1 (collagen type IV alpha 1 chain)
- DCUN1D2 (defective in cullin neddylation 1 domain containing 2)
- POGLUT2 (protein O-glucosyltransferase 2)
- ADPRHL1 (ADP-ribosylhydrolase like 1)
- CUL4A (cullin 4A)
